# 500 genes down-regulated by SARS-CoV-2 in human cardiomyocytes from GSE150392

Organism: Homo sapiens
Source: Enrichr library COVID-19 Related Gene Sets 2021
Set type: gene sets from coronavirus studies: infection signatures, host interactors and screen hits
Resource: https://maayanlab.cloud/covid19/

Genes (410):
A4GALT ACADS ACAT1 ACOT1 ACOT2 ACSM5 ACTA1 ACTC1 ADHFE1 ADPRHL1 AGTR2 AIF1L AKR1B1 ALAS2 ALDH5A1 ALDH6A1 ALDOC AMT ANKEF1 ANKRD18A ANKRD63 APOBEC2 AQP10 ASB2 ASF1B
ATP1A2 ATP5F1A ATP6V0E2 ATP6V1G2 ATPAF1 AURKB BABAM2 BCKDHB BIRC5 BMP5 BMP7 BZW2 C1QL1 CALN1 CAMK2A CAMK2B CAP2 CAPN3 CASQ1 CASQ2 CAT CAV3 CCDC121 CCDC34 CCDC87
CCNA2 CCNB1 CCNB2 CD36 CDC20 CDC45 CDC6 CDCA3 CDCA5 CDCA8 CDH3 CDK1 CDKN3 CENPF CENPM CENPU CEP55 CHAF1B CHCHD10 CIRBP CKAP2 CKAP2L CKMT2 CLCNKB CLGN
CLIC5 CLYBL CNOT11 COA5 COL11A2 COL21A1 COL9A1 COLQ COQ7 CORIN CORO6 COX6A2 CPNE4 CPNE5 CPT2 CPVL CRABP2 CRACR2B CRPPA CRYM CSPG5 CSRP3 DAPK2 DECR1 DEPDC1
DES DGLUCY DHFR DIRAS3 DLGAP5 DMAC1 DOK7 DRD1 DTL DTNA E2F1 EDNRA EEF1A2 EFCAB7 EFNB3 EMC10 ENO3 ENPP5 EPHX2 EPN3 FABP3 FAM111B FAM133A FAM13C FAM185A
FAM47E FAM78A FANCL FBXL22 FEN1 FERMT1 FGF10 FGF12 FGF13 FILIP1 FITM1 FMO4 FOXM1 FOXRED1 FPGT FPGT-TNNI3K FRMD3 FRMD5 FSD2 FXYD1 FXYD6 G0S2 GABRA4 GALM GATB
GATM GINS2 GJA5 GJD2 GNG7 GOT1 GPD1 GPR183 GPR22 GPR27 GPX3 GTSE1 GUCY1A1 GYG1 HADH HAND1 HAND2 HAUS8 HCN4 HEY2 HFM1 HHATL HIF3A HJURP HMGB2
HMGB3 HMGCLL1 HNMT HOPX HRC HRH2 HSPB3 HSPB7 ICA1 IFT88 INAFM2 INKA2 ISOC1 ITGA10 ITGA7 ITGB1BP2 KCNH2 KCNIP2 KCNIP4 KIAA1143 KIF20A KIF22 KIF2C KIFC1 KLHDC9
KLHL23 KLHL3 KNSTRN LDB3 LDHD LEFTY2 LGALS3 LIMS2 LMOD2 LRRC10 LRRCC1 LSMEM2 MACROH2A2 MAN1C1 MANEA MAOB MAP3K20 MARCHF11 MASP1 MB MCM5 MKS1 MLF1 MLIP MMAB
MMP15 MOG MPPED2 MSS51 MTERF2 MTURN MTUS2 MYBL2 MYL2 MYL4 MYL7 MYL9 MYOCD MYZAP NAP1L2 NAP1L3 NCAPG NCAPH NDC80 NDUFS2 NEBL NECTIN1 NEIL3 NEK2 NES
NHLRC3 NICN1 NME5 NPPA NREP NSMCE4A NTF4 NUCKS1 NUDT16 NUDT7 NUF2 NUSAP1 ODAM OIP5 OXCT1 PARP1 PBK PBX1 PCLAF PDE1A PDE4DIP PDE6B PDHA1 PDK1 PDK2
PEX3 PGAM2 PGAP3 PHACTR1 PHYH PKIA PLAC1 PLCB2 PLCXD3 PLK1 PLPP7 PMEL POLE2 PPP1R12B PPP1R14C PPP1R1A PPP1R1C PPP1R3C PPP2R3B PRC1 PRIMA1 PRKAR2B PRMT6 PTGES3L PTGR2
QDPR RAB9B RAD51AP1 RASSF4 RBM38 RCSD1 REC114 REXO5 RHNO1 RMDN1 RMI2 RNF207 ROGDI RPE65 RRM2 RXRG SACK1D SCHIP1 SCRN3 SELENOP SETMAR SFRP2 SFRP5 SGCA SGO1
SH3BGR SH3GL3 SH3RF2 SHCBP1 SHD SIRT3 SLC26A9 SLC27A6 SLC2A8 SLC30A3 SLC35D3 SLC38A3 SLC5A12 SMARCD3 SMCO1 SMPX SMTNL2 SMYD1 SORBS1 SORBS2 SORCS3 SPC24 SPC25 SPEG SPSB4
SPX SRPK3 STAT4 STK33 STRIP2 SULT1E1 SUSD2 SUSD4 SYNPO2L TAF9B TBX20 TBX5 TCAP TECRL TESC TK1 TLCD4 TMEM106C TMEM141 TMEM143 TMEM144 TMEM163 TMEM71 TMEM97 TMOD1
TMSB15A TMT1B TNMD TNNC1 TNNI1 TNNI3 TNNT2 TOP2A TRDN TRH TRIM54 TRIM55 TRIP13 TROAP TSEN2 TSNAXIP1 TSPAN32 TXLNB TYMS TYRP1 UBE2E1 UBE2T UGT2B28 ULK4 UPK1B
VIPR1 VSNL1 VSTM2L XIRP2 YPEL1 ZBED8 ZC4H2 ZNF385B ZNF418 ZWINT

Study: GSE150392
